Relations of Homo sapiens SLC6A19 in curated interaction databases, through Pathway Commons

SLC6A19 interacts with ACE2 (IntAct/BioGRID) [PMID 32132184, 34189428, 36057605, 888800000006].
SLC6A19 is in a complex with ACE2 (IntAct) [PMID 14681455, 18424768, 36593275]; CLTRN (IntAct) [PMID 14681455, 26240152, 34880232, 36830670].